20935160
Mus musculus, miEAA, miRBase Pubmed precursor

microRNAs (19):
mmu-mir-101c, mmu-mir-1306, mmu-mir-1843a, mmu-mir-1843b, mmu-mir-28b, mmu-mir-28c, mmu-mir-3068, mmu-mir-378b, mmu-mir-3961, mmu-mir-3962, mmu-mir-3963, mmu-mir-3964, mmu-mir-3965, mmu-mir-3966, mmu-mir-3967, mmu-mir-3968, mmu-mir-3969, mmu-mir-3970, mmu-mir-3971
